Set: myosin V complex
Species: Homo sapiens
Database: Harmonizome dataset GO Cellular Component Annotations 2025
Description: A myosin complex containing a dimer of class V myosin heavy chains and associated light chains; involved in intracellular transport. Myosin V is a dimeric molecule consisting of conserved motor domains followed by 6 IQ motifs which bind specific light chains and calmodulin. The tail domain is important for cellular localization and cargo binding and can be divided into an alpha-helical coiled coil region and a C-terminal globular region. (Gene Ontology, GO_0031475)
Link: http://amigo.geneontology.org/amigo/term/GO:0031475
Set type: cellular component
Association: gene-cellular component associations from curated gene annotations
Measurement: association by literature curation

Genes (1):
- DYNLL2 (dynein light chain LC8-type 2)
